Organism: Homo sapiens
Source: DoRothEA
Confidence scale: A (highest, curated) to E (lowest, predicted from motifs or co-expression)

Confidence A, positive mode of regulation (16):
BCL2L1, BCL6, CCND1, CCND3, CEL, ESR1, ESR2, FCGR1A, IFNG, IGF1, IL2RA, IL6ST, MUC1, OSM, PIM1, PRF1

Transcription factor: STAT5B (signal transducer and activator of transcription 5B)
